Kat2a (K(lysine) acetyltransferase 2A) (part 2 of 2)
Mus musculus, TFLink, small- and large-scale evidence

Targets, continued:
Tbc1d9b, Stt3a, Fig4, Szt2, Topbp1, Zfp953, Nploc4, Pogz, Tars2, Zfp354c, Sac3d1, Ppp2r5e, Ppp4c, Zfp473, Aar2, Nsrp1, Tlcd3a, Nup188, Zranb1, Mrpl44, Cdc123, Smim7, Asb6, Maea, Arl6ip4,
Ak9, Nme1, Rpl10a, Kdm5c, Adat3, Zfp524, Sbf1, Tarbp2, Gabpb2, Zfp110, Zfp513, Psmd13, Ube2l3, Rpe, Actr1a, Tbc1d31, Chchd5, Birc5, Pcm1, Psmb2, Anapc4, Tor2a, Slc68a1, Sec24c, Qtrt2,
Acly, Usp40, Dad1, Mrpl13, Ighmbp2, Zfp189, Uggt1, Crcp, Coa8, Dync2li1, Atp5mj, Mtif3, Bud23, Tefm, Med29, Tent2, Safb, Rad51b, Cops8, Mtrex, Scamp3, Polr1has, Ddi2, Eif3e, Ndufa2,
Brd8, Stx16, Vamp3, Tgs1, Ints11, Yars1, Tbck, Spata2, Hgh1, Parl, Btrc, Stau1, Tapt1, Ifrd2, Ess2, Bcs1l, Mrnip, Phf12, Ndufv1, Ap4m1, Med4, Ndrg3, Dnajc30, Mrpl39, Nr2c2,
Hnrnpa3, Pa2g4, Gpalpp1, Cfap20, Mtr, Gprasp1, Smarcd1, Son, Ndufc2, Frg1, Mib2, Atxn10, Tsc22d3, Daxx, Vps50, Cdc23, Calr, Fam53a, Wdr4, Plag1, Ttc41, Gys1, Mta2, Vkorc1, Rpl29,
Atrn, Usp35, Zbtb49, Ccpg1, Ccdc25, Glo1, Fam76b, Emc8, Nudt9, Ubr4, Fto, Zfp708, Rps7, Acot13, Zfp773, Otud7b, Tln1, Ift54, Mocs1, Tbce, Prmt7, Ca11, Esyt2, Fdps, Exoc6b,
Dda1, Tmpo, Mrpl11, Timm8b, Fam98a, Gtse1, Zmym6, 4933406P04Rik, Dnhd1, Mapk1ip1, Dhrs1, Dus4l, Ubc, Mrps16, Poc1a, Brca2, Rad54l, Ccdc28a, Gmnn, Lrwd1, Scrn3, Tpr, B3galnt2, Ginm1, Zcwpw1,
Usf3, Mgat2, Slc52a2, Ccdc88a, Pphln1, Abtb1, Setmar, Vrk3, Alg10, Pfn1, Rad1, Mastl, Ube2s, Naa15, Brwd1, Brme1, Cmss1, Katnb1, Dis3l2, Armcx5, Rps6kb1, Psma2, Ganab, Zmat5, Tomm40l,
Dhrs7b, Nup153, Tmem167, Zw10, Vcf2, Sp1, Ccz1, Cep290, Cdc50a, Fbxo38, Ppp1r15b, Rrp8, Rpl35, C1qbp, Sgo2, Cops7a, Ndc1, Zfp759, Cops7b, Smchd1, Coa6, Uba1, Trmt1l, Ints5, Foxj3,
Trmt10a, Ddx46, Ppfia1, Zfp605, Kctd20, Mzf1, Edc4, Cul2, Immp1l, Vmp1, Brms1l, Xntrpc, Uba52, Stk25, Atg5, Brms1, Mcrs1, Fbxl20, Hmgn2, Sar1b, Htra2, Commd2, Ralgapb, Pnisr, Vma22,
Dusp19, Zfp455, Usp19, Serpini1, Aco2, Hsph1, Zc3h15, Dolk, Rnf139, Tssk6, Trap1a, Hmg20b, Dars2, Hexim2, Ppp1r12c, Kpna3, Armc10, Ppp6c, Tmem161a, Lasp1, Ranbp1, Morn1, Shprh, Tmem138, Pex7,
Zfand2a, Naa38, Manbal, Lnpk, Rpl35a, Vps72, Cfap298, 2310033P09Rik, Dnase1l1, Upf2, Tubgcp6, Eaf2, Trdmt1, Mcee, Rnf5, Zfp566, H2az2, Dpf1, Gatb, Arb2a, Stx18, Tor1a, Ciao2a, Agps, Cct3,
Pyroxd1, Commd5, Synj2bp, Ticrr, Tnrc6c, Daam1, Cdadc1, Znrd2, Rpl13a, Polr3a, Gtf2i, Cox7a2l, Ilrun, Ppp6r1, Fam222a, Ecd, Cln8, Cars1, Uchl5, Sphk2, Ercc1, Aktip, Nudt6, Fahd2a, Lcmt1,
Arf4, Ttc17, Hdhd5, Gnb2, Pdia3, Mrps33, Mitf, Map3k10, Nudt2, Cbarp, Derl2, Trir, Mettl28, Phkb, Bcorl1, Akap8, Ccp110, Dclre1a, Uqcrc2, Pgam5, Tsacc, Rdh12, Gm20449, Eif3l, Rnf220,
Abt1, Prkcsh, Arih2, Spsb3, Pym1, Zfp692, Asb15, Ppcdc, Txnl1, Tardbp, Taf5, Ccnk, Togaram1, Timm13, Unk, Prim2, Haus3, H2az1, Rpl3, Nap1l4, Rer1, Pbrm1, Rac1, U2surp, Snf8,
Ndufs2, Emc7, Phf5a, Vti1b, Fem1a, Dhodh, Tmed9, Dnaaf19, Atg4d, Ccdc137, Gmpr2, Pet117, Inhca, Ccni, Rubcn, Spryd3, Ube2f, Mex3a, Nvl, Poll, Glt8d1, Exosc2, Dffb, Sp2, Iba57,
Tor1aip2, Slbp, Nub1, Eif4ebp2, Trim25, Ints12, Nol6, Mcm7, Ssu72, Chtop, Rab11b, Acadvl, Birc6, Max, Mlycd, Pgls, Gtf2f1, Rps25, Serbp1, Ublcp1, Mrtfa, Zeb1, Zfp160, Nme7, Nup107,
Tmub2, Dync1i2, Slc25a16, Mcts1, Zfc3h1, Tubd1, Gabarap, Mrpl1, Csnk1a1, Slc15a3, Supv3l1, Lin9, Inhbe, Zfp143, Prr3, Phrf1, Nmbr, Ikzf5, Lats1, Gtf2e1, Gm5617, Hemk2, Ddx51, Aasdh, Atg101,
Zfp62, Lamtor1, Lemd2, Fh1, Fra10ac1, Smpd4, Zfp146, Ngrn, Psmg1, Eme1, Mff, Kat2a, Nsmce3, Serp1, Polr2k, Ttc27, Rab13, Sec24a, Wfdc3, Kdm5d, Clic1, Yju2, Rnf185, Atp7b, Fdx2,
Cwc15, Larp4b, Phb1, Slc30a9, Tmtc3, Recql, Crnkl1, Slc25a51, Shoc2, Gm43738, Whr1, Cep57l1, Mdh1, Urod, Rpl26, Eny2, Gpatch3, Srm, Fiz1, Pno1, Dcaf1, Tsfm, Adipor1, Exd2, Dctn2,
Oxr1, Setd3, Atp5f1a, Tbrg4, Mettl1, Add1, Zmat2, Faf1, Pacc1, Mark2, Foxp1, Coasy, Mtmr9, Gid8, Rpl31, Skic2, Trib3, Stx12, Oxsr1, Thap2, Dhx36, Atn1, Cdip1, Scaf11, Mars2,
Tmem129, Chfr, Ythdf2, Vps37a, Cnot11, Hace1, Kifc5b, Kif2c, Pik3c3, Nemf, Arfrp1, Calm1, Uqcrfs1, Psenen, Rb1cc1, Got1, Nit1, Lrrc47, Rps15a, Ctnnb1, Pcsk7, Afg1l, Ctu1, Scfd1, Ehmt1,
Rbmxl1, Rps17, Dnajc18, Nup205, Ndufs7, Ehd3, Gtf2a2, Rps11, Timm44, Grap, Poc1b, Gtpbp2, Calm2, Zfp113, Alg12, Xtbd1, Dbnl, Rex1bd, Kat14, Tyw1, Edem2, Znhit1, Dnttip2, Zfp236, Nxt1,
Ankrd24, Zfp707, Mcm10, Rabif, Arpc3, Prkdc, Slc7a11, Tcf12, Sart3, Wdr11, Leo1, Sash3, Txlna, Bbs5, Cpsf7, Eif4a1, Wdr46, Mcm8, Zscan25, Psmf1, Cdc25a, Ccdc167, Lamtor5, Rps23, Sugp2,
Fbxl6, Pcna, Dbp, Cd40, Kifap3, Plekhj1, Mrpl3, Sh3bp5l, Tepsin, Fastkd2, Ankhd1, Zdhhc4, Stx8, Ints4, Med11, Drosha, Pigq, Usp30, Polr3c, Zfp646, Lmo4, Asl, Prpf4b, Adpgk, Nip7,
Dnajc17, Spty2d1, Casp8ap2, Nolc1, Tbc1d10b, Mpc2, Timm22, Cdca3, Maml3, Mterf4, Arel1, Atp6v1f, Noazfp, Ddx39b, Hbp1, Ckap5, Spg7, Antkmt, Ube2z, Tmem39a, Clp1, Aamp, E2f2, Alg11, Ifrd1,
Ptges3, Gm20517, Rps13, Hnrnpc, Rnf111, Phf8, Tdp1, 1110004F10Rik, Pcbp2, Noc4l, Cdc42, Ap5m1, Wipf2, Calcoco1, Med31, Cilk1, Zbtb20, Rere, Man2b2, Cnbp, Ccdc124, Ppme1, Scamp4, Ftsj1, Rpl38,
Dhx9, Tyw2, Tmem160, Snrpa1, Prpf40a, Yy2, Rnf44, Mcrip1, Ppil2, Lysmd1, Plekhm3, Cdt1, Cab39l, Marf1, Dnajc9, Mis12, Dcp2, Pgs1, Gtf2h3, Rtel1, Cmc2, Ino80, Hmgb1, Yif1a, Fam169b,
Bicd2, Snupn, Vapa, Gorasp2, Rnf166, Sec13, Bpnt2, 2310022A10Rik, Cpap, Mpi, Nubp2, Ssr3, Maip1, Rps12, Rint1, A830005F24Rik, Slc25a26, Zfp1006, Tbc1d17, Snapc3, Cdk1, Rpl24, Iws1, Ufsp2, Zfp81,
Lman2, Katnal1, Phf20l1, Zranb3, Pbdc1, Tomm22, Bcl2l12, Sbno1, Snap29, Mtg2, Rpl7, Atp5po, Zfp84, Pdcd10, Hbs1l, Eif2b5, Acadsb, Ssrp1, Ptcd1, Acox3, Asb8, Apbb3, Rpl5, Cep104, Uqcrh,
Fbf1, Anapc1, Emc4, Snrnp27, Heatr1, Palb2, Mettl6, Cenpt, Ddx19b, Mpc1, Zfp94, Ipo7, Wiz, Mrpl37, Thumpd1, Rpl6, Pdss1, Eloc, Fbxl18, Gfm1, Smpd3, Phf21a, Ndufb9, Srd5a1, Egr2,
Zbtb26, Csrnp2, Ddx55, Dpm2, Pdpk1, Rheb, Psme3ip1, Snx17, Kat5, Trappc8, Supt16, Orc5, Psd4, Rbl2, Ralgapa2, D5Ertd579e, Mtpn, Med26, Golgb1, Thap3, Rnf113a1, Polr2j, Chd2, Cep83, Tceanc2,
Cstf3, Bet1l, Ube2n, Arih1, Maf1, Cnot6, Trim35, Gon7, Dnajc11, Mepce, Kmt2b, Atp5f1d, Usf1, Wtap, Alkbh6, Rad23a, Ddx49, Pigt, Pdcd7, Ahctf1, Mttp, Minpp1, Cd2bp2, Mrps28, Bub3,
Lztr1, Epn1, Polr1h, Manf, Mtx1, Top3b, Map4k1, Asb7, Srcap, Csnk1g2, Trim46, Drc7, Nars1, Itpkc, Mbip, Rps28, Cep250, Gm20390, Ythdf1, Gm28051, Tacc3, Cog7, Chordc1, Ddb1, Nf2,
Ergic1, Ipo13, Slc38a12, Pak1ip1, Zfp672, Slc25a17, Sec11c, Dnlz, Tmem87a, Ski, Psmc2, Opa1, Stmn1, Ascc1, Usp31, Atxn2, Rnaseh2b, Eif3f, Zc3h6, Slc31a1, Dcaf17, Yipf4, Lamtor3, Tmem167b, Ints2,
Rlf, Lrch4, Glyr1, Mob4, Isca1, Rps19bp1, Spcs2, Appbp2, Trappc2b, Wdcp, Dohh, Cwc25, Lyar, Wdr76, Sugct, Rpl12, Llgl1, Arid3b, Nedd8, Tmem80, Coq9, Rnmt, Actn4, Bysl, Zfpl1,
Bbs10, Bms1, Zfp606, Snip1, Rad50, Entrep3, Zc4h2, Hax1, Mettl25b, Pomt2, Crls1, Zbtb48, Msl3, Mrpl34, Rpl18, Zfp940, Plod3, Prkar1b, Kctd21, Cnot2, Hikeshi, Syt3, Nol12, Ndufaf2, Mcm3ap,
Purg, Dnttip1, Rfc3, Tmem43, Hoxd8, Abhd10, Vps35, Dnaaf5, Tbx6, Fam120c, Dock4, Aurkaip1, Uhrf1, Dym, Abraxas2, Pex3, Terf2, Tssc4, Rps4x, Ap2s1, Ap5s1, Zcrb1, Fpgt, Ndufa13, Bloc1s5,
Ubr7, Polh, Yae1d1, Ammecr1l, Rpl36, Sirt2, Abhd17b, Cdca5, BC024978, Rab29, Gnpat, Rsl24d1, 2810408A11Rik, Cenpk, Snx16, Twf1, Ubxn6, Zfp768, Srsf7, Mrpl46, Kdm8, Gm21985, Cyb561a3, Senp3, Ndfip2,
Igbp1, Dpp8, Hacd2, Tcof1, Snrpd1, Rpl7a, Cdin1, Farsa, Slc35b4, Atg4a, Exoc3, Gsk3a, Cdc6, Rps20, Bod1l, Shmt2, Taf5l, Xpo4, Tlcd2, Mrpl20, Rgp1, Skic3, Sec61a1, Paxip1, Mmaa,
BC025920, Men1, Katna1, Nprl2, Rbm34, Large2, Spc25, Pskh1, Atp6v1a, Nsmce2, Ubac2, Ptbp1, Fam193a, Tnrc6b, Thap11, Stx5a, Gatad2b, Rnf20, Smim26, Abhd4, Clspn, Golga1, Gba1, Cox8a, Tor1aip1,
Nup214, Ube2g2, Zfp595, Chmp7, Zdhhc7, Senp1, Ccdc28b, Casc3, Pola1, Ppwd1, Zfp629, Miga1, Zfp169, Mrps35, Lcorl, Atp5mg, Lrrc40, Usp48, Klc1, Mplkip, Ech1, Prpf6, Slc25a19, Dhx8, Nhlrc2,
Anapc10, Hnrnpr, Srpra, Ncbp2as2, Prcc, Snx5, Pacrg, Nsl1, Ctdp1, Sesn1, Prmt5, Naa50, Gpam, Slc39a9, Rbbp4, Pcif1, Mrfap1, Smim13, Tyw5, Cyld, Cant1, Ubl7, Tsnaxip1, Glrx5, Inip,
Peds1, Eef1d, Ero1b, Trmt13, Chek1, Gfm2, Zfp952, Sf3a2, Fam161b, Dcun1d3, Snapin, Tax1bp3, Cox14, Snap47, Oscp1, Dscc1, Rbm22, Actr8, Agpat1, Gnl1, Atxn2l, Fbxo46, Gtpbp8, Gid4, Rrp36,
Zfp24, Gins1, Klhl20, Poldip2, Uqcrq, Zfp563, Fmc1, Slx4ip, Tatdn1, Cpsf4, Phtf1, Tmem258, Dph1, Pagr1b, Lyrm4, Csnk2a2, Pigk, Cbr4, Trappc4, Rpl27, Tomm70a, Tas1r1, Lrrc41, Uqcc1, Wdr74,
Polr2h, Cldnd1, Dpp9, Nif3l1, Zdhhc3, Polr3f, Taf12, Sympk, Ndel1, Terf2ip, Zbtb5, Slc15a4, Rabac1, Gtf2f2, Stk40, Atosb, Thoc3, Spag9, Phpt1, Usp42, Zfp369, Creb1, Cacul1, Mdp1, Arl8b,
Zwint, Cap1, Phip, Rab30, Rps5, Eprs1, Dcakd, Gm26965, Zfp622, Ncaph2, Mtx3, Dnajc28, Izumo1, Dnaaf10, Neil1, Mtx2, Dcaf8, Ercc6l, Lrif1, Rnf40, Atad1, Mon2, Txndc15, Spink10, Hnrnpf,
Lmtk3, Exosc4, Spred1, Suclg1, Anapc15, Socs4, Nfya, Arhgef1, Snrpb2, Ntan1, Ccdc47, Zfp422, N4bp2l2, Maml1, Zfp689, Dhx16, Lins1, Ddx19a, Nol9, Gspt1, C2cd3, Uxt, Sbds, Snrpg, Ddx52,
Pla2g6, Naa30, Fbxw11, Cop1, Tcp1, Fubp3, Ppp1r11, Psmd4, Fbxo9, Gpr107, Skp2, Mapk8ip3, Iftap, Dld, Hspa5, Mcm6, Mrpl16, Hectd3, Dpm1, Gm26938, Chchd3, Cic, Fen1, Pan2, Srprb,
Ahdc1, Sdhaf3, Bud31, Hirip3, Abcb8, Tmem11, Lrrc45, Rabl3, Aars2, Kif11, Gps1, Elp5, Eif4g3, Trappc6a, Nudt13, Bag5, Sf3a3, Fam120b, Cox7a2, Mcat, Cfap52, Serac1, Hells, Gm42688, Ezh2,
Plagl2, Myg1, H4c1, Peli1, Stam2, Rps3a1, Pfdn2, Pramel12, Abhd13, Mrpl58, Zfp260, Tatdn3, Hp1bp3, Sf3b2, Urm1, Asxl1, Dele1, Mrps30, Eftud2, Rbm45, Drg1, Wdr37, Prpf8, Tmem208, Cenpw,
Hspbp1, Fignl1, Larp4, Secisbp2l, Abcc5, Ctu2, Ap1ar, Ufsp1, Fastk, Scaf4, Hdhd2, Mrps11, Arglu1, Brd2, Nutf2, Dnajc14, Phactr4, Aimp2, Dlst, Smn1, Swi5, Pfdn6, Mapkapk5, Aggf1, Rbm8a,
Acsf3, Pafah2, Atp6v1d, Macrod1, Rab1a, Nup35, Rpl14, Eif2a, Letm2, Kbtbd4, Mettl26, Gpatch8, Trappc3, Exosc7, Zfp637, Psmd12, Cdk5rap2, Smndc1, Mynn, Mrpl22, Kif20a, Thap4, Fdxr, Eif3d, Dcaf13,
Gm27021, Zfp367, Cdca8, Trub1, Isg20l2, Arsk, Mitd1, Arfip1, Otulin, Ap4e1, Pfas, Ptpn21, Praf2, Eif2s3y, Atg13, Herc2, Zkscan8, Ift52, Mrpl51, Banf1, Rbm6, Gm5447, Zfp518a, Pef1, Ubr2,
Mrpl10, Tpx2, Ube2i, Gle1, Dut, Sft2d1, Alg5, Cenpo, Oard1, Lars1, Yme1l1, Med17, Mmgt1, Cradd, Pgap3, Atf6, Gm29394, Fam204a, Atxn7l2, Zfp865, Ufl1, Tnfaip1, Prdm15, Tomm6, Sipa1l3,
Atp13a1, Ppp5c, Ube2d3, Wasf1, Zfp384, Tcea1, Mrps31, Qrsl1, Cstf2t, Cfap61, Lzic, Zbtb17, Ift88, Thtpa, Krr1, Plekha1, Mbtd1, Smg9, Ubap2l, Ccdc9, Mrps21, Sowahc, Leng8, Pemt, Champ1,
Golga3, Cops4, Haus4, Mkks, Commd9, Amz2, Wdr5b, Zfp655, Gmfb, Ptpn23, Lsm8, Cep164, Taf9, Prr14, Psph, Trmt2a, Ankra2, Zfp451, Zkscan17, Pwp2, Zmym1, Fcsk, Poln, Tmem242, Bdp1,
Atg2b, Osbp, Pik3r2, Shld1, Med20, Arpc5l, Zbtb6, Arhgdia, Tfdp1, Eml6, Pin1, Dhrs3, Clasp1, Zswim8, Rps16, Aaas, Sass6, Traip, Ift172, Ccdc59, Ccdc163, Nsun2, Hars2, Lrrc8a, Elf2,
Inpp5b, Napa, Wdr3, Klhdc4, Thyn1, Lonp1, Slc25a28, Nlgn2, Grpel1, Zfp74, Med25, Rnf14, Med9, Mef2d, Ndufaf1, R3hcc1l, Aplf, Zswim9, Nucb1, Rpl18a, Naa60, Cep41, Rpl23a, Rpia, Man1b1,
Cpt1c, Ndufb4, Noa1, Ankrd17, Gpd1l, Vipas39, LTO1, Wipi2, Ctnnbl1, Tom1l2, Thap1, Mrpl12, Emc6, Ubl5, Mob3a, Saxo2, Rsrc2, Ksr1, Dnajb1, Dhx33, Gcn1, Prepl, Mamdc4, Rpgrip1l, Nifk,
Ndufa3, Map2k5, Hmbox1, Utp11, Guf1, Prpf18, Ulk2, Cwf19l2, Pus1, Bbip1, Lrrc51, Mdn1, Pinx1, Gm7008, Ift22, Las1l, Pcid2, Fkbp4, Rragc, Srp72, Rab11a, Slc35a3, Btbd8, Lsm10, Zfp213,
Mrpl15, Haus1, Slc4a2, Enox2, Pld3, Tspyl2, Txndc9, Arap1, Sirt6, Vrk1, Bap1, AU040320, Suz12, Thumpd3, Rps3, Ankrd40, Ippk, Mettl14, Exoc5, Rps26, Dnmt1, Psmd7, Tut1, Notch1, Gemin7,
Tsc1, Pex1, Eif2s3x, Zer1, Lrriq3, Smg7, Gpn2, Letm1, Tpt1, Chmp2b, Rab21, Nsmce1, Ice2, Wdr89, Cand1, Exoc4, Ctdnep1, Chchd4, Eri3, Pmpcb, Mettl3, Psmc5, Hpf1, Pomgnt1, Cript,
Ndufa12, Rrp9, Parpbp, Ak6, Dqx1, Timm23, Emc3, Psmd8, Taf11, Ppig, Arf1, Kbtbd7, Git2, Zfp58, Snx3, Slc27a4, Hat1, Phf13, Mob2, Egln2, Cox4i1, Dhx29, Coa4, Cebpzos, Rexo2,
Ubb, Uvssa, Pigc, Mrps18a, Ddx27, Txndc12, Ndufaf8, Mrps14, Anapc13, Rtf2, Tra2b, Adipor2, Noc2l, E2f1, Tmed2, Atad5, Skp1, Pigu, Cdk19, Kptn, Rps27, Ltn1, Rbm7, Wbp1l, Slc25a32,
Eif3a, Rbm26, Tial1, Rps19, Rps6kc1, Cep63, Slc3a2, Elp4, Prdx5, Zc3h10, Lig1, Cc2d1a, Utp23, Ctns, Exoc8, Eif5b, Cirsr, Nsd3, Brap, Eif1, Dusp22, Yy1, Pde4dip, Lrr1, Maskbp3,
Tmub1, Sec23ip, Trappc13, Brd10, Zfp512, Akap10, Polr3b, Mphosph8, Rack1, Rpl13, Tex30, Tysnd1, Psme3, Psmc3, Dpagt1, Ciapin1, Zfp180, Tufm, AW554918, Dzank1, Sdf2l1, Stradb, Slc10a7, Dnali1, Rbak,
Rabgap1, Ddx18, Klhl7, Atp5mc3, Wrap53, Smarcc1, Gucd1, Trim11, Gtf2b, Necap2, Rhot1, Arfgap1, Psmc1, Rpl41, Ints1, Eif3i, Mettl5, Ino80b, Pms2, Pdcd11, Drc3, Gm20458, Dxo, Zfas1, Zfp456,
Txlng, Ndufs6, Taz, Immt, Smtn, Dennd1a, Ndufs8, Rpain, Pierce2, Slc9a8, Traf7, Wdr43, Gdap2, Nudt21, Wdr12, Tubgcp2, Klhdc3, Emsy, Ppp1r8, Ulk1, Mkrn2, Ubn1, Zfp472, Srp68, Psma1,
Carf, Gm21974, Nol7, Eef1g, Srsf1, Ube2h, Ribc1, Vma12, Hinfp, Srrt, Snx27, Tmbim6, Ube2j2, Upf1, Appl2, Zfp273, Mims1, Polr1b, Thg1l, Map1lc3b, Smim11, Ddx42, Pop7, Romo1, Cog4,
R3hdm1, Marchf5, Clpp, Eif2b4, Kdm5a, Prpf4, Cpsf1, Tyw3, Mtbp, Sugt1, Ufd1, Pih1d1, Arid4b, Hmg20a, Timm21, Trmt6, Ptrh1, Pptc7, Xpnpep3, Spcs1, Zfp148, Prkn, Trip13, Hspb6, Ywhag,
Mrpl52, Fancd2, Arfip2, Oxld1, Ebna1bp2, Rabggtb, Agtpbp1, Harbi1, Fbxo5, Eral1, Babam2, Rab1b, Egr1, Ercc4, Rbm38, Prkci, Slmap, Cbx1, Cnep1r1, Ranbp10, Psmb5, Ccdc61, Mrpl50, Washc5, Pcgf6,
Csnk2a1, Slc25a39, Vps41, Akirin2, Ppp1r2, Trmt5, Pclaf, Snx14, Prrc2a, Uckl1, Chm, Mcmbp, Keap1, AA474408, Mtmr4, Rab35, Eif2ak3, Lamtor2, Kmt5b, Zfp85, Tnpo2, Jarid2, Dnajb9, Cfdp1, Ndufa5,
Tbcc, Med6, Nadk, Secisbp2, Nuf2, Babam1, Fbxl12, Gm20695, Rab24, Atg7, Cox5a, Ccdc12, Gatc, Brd3, Tbccd1, Dcaf10, Frs2, Xrcc3, Heatr6, Slc38a7, Tob2, Zpr1, Bloc1s4
